# Skin Manifestations

Organism: Homo sapiens
Source: Rat Genome Database disease ontology annotations
Further genes annotated only to more specific terms: 346
Evidence codes: EXP inferred from experiment

Dermatologic disorders attendant upon non-dermatologic disease or injury.

Genes annotated directly (1):
- CD59 (CD59 molecule (CD59 blood group)): EXP from CTD PMID:31618666

Identifier: DOID:9007472
Synonyms: Skin Manifestation
Parent terms: is a Signs and Symptoms
Child terms with annotated genes: purpura (73); Striae Distensae (27); Livedo Reticularis (7); Cafe-au-Lait Spots (150); Jaundice (80); Pallor (7); Pruritus (28); Facial Dysmorphism, Immunodeficiency, Livedo, and Short Stature (1); Immunodeficiency 111 (1); Ecchymosis (5)
